Gene list: PMC3290552-pone.0032232.s005.xls-ErbB2-KD Vs NT-Unnamed 3 AR
Species: Homo sapiens
Database: Enrichr library Rummagene transcription factors
Study: PMC3290552
Set type: gene sets mined from supplementary tables of open-access papers
Resource: https://rummagene.com/

Genes (173):
ADAM22, ADAMTS13, ADARB1, AKAP12, ALCAM, ANKRD2, APBA2, APEX2, APOL6, ARHGAP17, ARID5B, ASPH, ATP11B, ATP2C2, BNIP3, C5, CCDC102A, CD24, CEBPD, CERT1, CGGBP1, CHCHD7, CHMP2B, CHRFAM7A, CHRNA7,
CHST7, CITED4, COL5A1, COL7A1, COL8A1, CRIM1, CX3CL1, CYB5R2, CYTH1, DDIT4L, DENND2A, DHRS2, DLC1, DNAH11, DPYSL3, DPYSL5, DTX3L, DUSP22, DYNLT3, DYSF, ECM1, EFNB1, EFNB2, EMP1, ENC1,
ERLIN2, ERP27, EZR, FAM89A, FBLN1, FHL2, GNG4, GNL3L, GPRIN2, GUCY1B1, H2AC12, H2AC4, H2AC8, H2AJ, HACD2, HIVEP1, HMGA2, HMGXB4, HMOX1, HOXB5, HPSE, HS3ST1, HTR1D, IARS1, IDS,
IFNLR1, IGFBP3, IL1R2, ITGB7, JOSD2, KCNMB4, KCNN4, KCTD15, KLF8, KRT81, KRT86, LAMA3, LARGE2, LCK, LGR4, LOXL1, LRRN2, LTB, LY6K, LYRM4, MAGED1, MAPRE2, MEGF6, MLPH, MYH14,
MYH9, MYO6, NAGS, NFIB, NKX3-1, NLRP3, NRIP3, P3H2, PALM, PAQR8, PARP14, PCDH19, PGM2L1, PHF8, PKIA, PLAG1, PLAGL1, PLAUR, POU4F1, PROSER2, PRRX2, PTN, PTPRR, PYROXD2, RASGRP1,
RELB, RGS11, RIMKLB, RRAGB, RUNX2, SACK1A, SCARF2, SEC14L4, SEMA3A, SEMA3C, SERPINA3, SERTAD2, SHC3, SIRPA, SIRT5, SLC12A7, SLC25A40, SLC37A2, SLC40A1, SMURF2, SPNS2, SRGN, SRPX, STAT1, SUCO,
SUPT3H, SYTL3, TANC2, TAPBPL, TESC, TGM2, THBS1, TMEM217, TMEM217B, TMEM80, TNRC6C, TPK1, TRIB1, TSPAN1, TSPAN5, TSPOAP1, UBQLN2, USP43, UTRN, VAV1, WNK1, XK, ZYG11A
